positive regulation of protein localization to actin cortical patch
Rattus norvegicus, Gene Ontology annotations

Any process that activates or increases the frequency, rate or extent of protein localization to actin cortical patch.

Identifier: GO:1904372
Synonyms: positive regulation of protein localisation to actin cortical patch; up regulation of protein localisation to actin cortical patch; up regulation of protein localization to actin cortical patch; up-regulation of protein localisation to actin cortical patch; up-regulation of protein localization to actin cortical patch; upregulation of protein localisation to actin cortical patch
Parent terms: is a regulation of protein localization to actin cortical patch; is a positive regulation of protein localization to cell cortex
Regulates: positively regulates protein localization to actin cortical patch
Aspect: biological process
Evidence codes: IMP mutant phenotype

Genes annotated directly (1):
- Ppp1r9b (protein phosphatase 1, regulatory subunit 9B): involved in, IMP PMID:18216290
